Organism: Homo sapiens
Source: Harmonizome dataset GO Biological Process Annotations 2023
Set type: biological process
Association: gene-biological process associations from curated gene annotations
Measurement: association by literature curation

Genes (87):
- ADAMTS1 (ADAM metallopeptidase with thrombospondin type 1 motif 1)
- ADAMTS9 (ADAM metallopeptidase with thrombospondin type 1 motif 9)
- ADGRB1 (adhesion G protein-coupled receptor B1)
- AGO1 (argonaute RISC component 1)
- ALOX5 (arachidonate 5-lipoxygenase)
- AMOT (angiomotin)
- ANGPT4 (angiopoietin 4)
- APOH (apolipoprotein H)
- ATF2 (activating transcription factor 2)
- ATP2B4 (ATPase plasma membrane Ca2+ transporting 4)
- CCN6 (cellular communication network factor 6)
- CCR2 (C-C motif chemokine receptor 2)
- CD160 (CD160 molecule)
- CLDN5 (claudin 5)
- CNMD (chondromodulin)
- COL4A2 (collagen type IV alpha 2 chain)
- COL4A3 (collagen type IV alpha 3 chain)
- CREB3L1 (cAMP responsive element binding protein 3 like 1)
- CTNNB1 (catenin beta 1)
- CXCL10 (C-X-C motif chemokine ligand 10)
- DAB2IP (DAB2 interacting protein)
- DCN (decorin)
- E2F2 (E2F transcription factor 2)
- ECSCR (endothelial cell surface expressed chemotaxis and apoptosis regulator)
- EFNA3 (ephrin A3)
- EMILIN1 (elastin microfibril interfacer 1)
- EPN1 (epsin 1)
- EPN2 (epsin 2)
- FASLG (Fas ligand)
- FOXC1 (forkhead box C1)
- FOXJ2 (forkhead box J2)
- FOXO4 (forkhead box O4)
- GDF2 (growth differentiation factor 2)
- GHRL (ghrelin and obestatin prepropeptide)
- GTF2I (general transcription factor IIi)
- HGS (hepatocyte growth factor-regulated tyrosine kinase substrate)
- HHEX (hematopoietically expressed homeobox)
- HLA-G (major histocompatibility complex, class I, G)
- HOXA5 (homeobox A5)
- HSPG2 (heparan sulfate proteoglycan 2)
- IL17F (interleukin 17F)
- ISM1 (isthmin 1)
- KLF2 (KLF transcription factor 2)
- KLF4 (KLF transcription factor 4)
- KLK3 (kallikrein related peptidase 3)
- KRIT1 (KRIT1 ankyrin repeat containing)
- MECP2 (methyl-CpG binding protein 2)
- MINAR1 (membrane integral NOTCH2 associated receptor 1)
- NAXE (NAD(P)HX epimerase)
- NIBAN2 (niban apoptosis regulator 2)
- NPPB (natriuretic peptide B)
- NPR1 (natriuretic peptide receptor 1)
- NRG1 (neuregulin 1)
- PDE3B (phosphodiesterase 3B)
- PF4 (platelet factor 4)
- PGK1 (phosphoglycerate kinase 1)
- PIK3CB (phosphatidylinositol-4,5-bisphosphate 3-kinase catalytic subunit beta)
- PML (PML nuclear body scaffold)
- PPARG (peroxisome proliferator activated receptor gamma)
- PRL (prolactin)
- PTPRM (protein tyrosine phosphatase receptor type M)
- RGCC (regulator of cell cycle)
- ROCK1 (Rho associated coiled-coil containing protein kinase 1)
- ROCK2 (Rho associated coiled-coil containing protein kinase 2)
- SARS1 (seryl-tRNA synthetase 1)
- SEMA3E (semaphorin 3E)
- SEMA6A (semaphorin 6A)
- SERPINE1 (serpin family E member 1)
- SERPINF1 (serpin family F member 1)
- SLC12A2 (solute carrier family 12 member 2)
- SPARC (secreted protein acidic and cysteine rich)
- SPINK5 (serine peptidase inhibitor Kazal type 5)
- SPRED1 (sprouty related EVH1 domain containing 1)
- SPRY2 (sprouty RTK signaling antagonist 2)
- STAB1 (stabilin 1)
- STAT1 (signal transducer and activator of transcription 1)
- SULF1 (sulfatase 1)
- SYNJ2BP (synaptojanin 2 binding protein)
- TEK (TEK receptor tyrosine kinase)
- TGFB2 (transforming growth factor beta 2)
- THBS1 (thrombospondin 1)
- THBS2 (thrombospondin 2)
- THBS4 (thrombospondin 4)
- TNF (tumor necrosis factor)
- TNMD (tenomodulin)
- VASH1 (vasohibin 1)
- YJEFN3 (YjeF N-terminal domain containing 3)

Gene set: negative regulation of angiogenesis
Any process that stops, prevents, or reduces the frequency, rate or extent of angiogenesis. (Gene Ontology, GO_0016525)
Link: http://amigo.geneontology.org/amigo/term/GO_0016525
